regulation of mRNA metabolic process
Homo sapiens, Harmonizome dataset GO Biological Process Annotations 2023

Any process that modulates the frequency, rate or extent of mRNA metabolic process. (Gene Ontology, GO_1903311)

Link: http://amigo.geneontology.org/amigo/term/GO_1903311
Set type: biological process
Association: gene-biological process associations from curated gene annotations
Measurement: association by literature curation

Genes (16):
- SRPK3 (SRSF protein kinase 3)
- PTCD2 (pentatricopeptide repeat domain 2)
- IWS1 (interacts with SUPT6H, CTD assembly factor 1)
- DHX9 (DExH-box helicase 9)
- SLTM (SAFB like transcription modulator)
- MAGOHB (mago homolog B, exon junction complex subunit)
- SUPT6H (SPT6 homolog, histone chaperone and transcription elongation factor)
- CDK11A (cyclin dependent kinase 11A)
- SAFB (scaffold attachment factor B)
- SRPK2 (SRSF protein kinase 2)
- RBM8A (RNA binding motif protein 8A)
- CDK11B (cyclin dependent kinase 11B)
- SAFB2 (scaffold attachment factor B2)
- NCBP1 (nuclear cap binding protein subunit 1)
- MAGOH (mago homolog, exon junction complex subunit)
- SRPK1 (SRSF protein kinase 1)
